# sterol binding (GO:0032934)

Organism: Saccharomyces cerevisiae
Source: YeastEnrichr library GO Molecular Function 2018
Set type: genes annotated to a Gene Ontology molecular function

Genes (11):
OSH7, YSP2, OSH3, PRY2, KES1, OSH6, HES1, SWH1, PRY1, LAM4, OSH2
